Organism: Homo sapiens
Source: Harmonizome dataset Pathway Commons Protein-Protein Interactions
Set type: interacting protein
Association: protein-protein associations from low-throughput or high-throughput protein-protein interaction data
Measurement: association by data aggregation

Genes (203):
ACAD11, ACTB, ACTN1, ACTN3, ACTR3, AKAP9, ANAPC5, ANKFY1, AP2A1, ARPC2, ASB2, ATG2A, BICD1, BRD8, CCAR1, CCDC106, CDC16, CDC5L, CGN, CHM, CLASP2, CNN1, CNTFR, COPB2, COPG2,
CPSF6, CPT1A, CRLF1, CTNNB1, CTTN, CWC15, CWC27, DDX39A, DDX3X, DDX41, DDX50, DLGAP4, DNTTIP1, EDC4, EEF1A2, EPB41L5, ESR1, ESR2, FAM120A, FIP1L1, FLG, FLNB, FLNC, FMR1, FTSJ3,
GFAP, GIGYF1, GNB3, GNL2, GNL3, GOLGA3, GOLGA4, GSN, GSPT1, GTF3C1, GTF3C4, GTF3C5, GTPBP4, H1-2, HCFC1, HCFC2, HEATR4, HP1BP3, HR, HSPA6, HSPA8, HTATSF1, KATNAL2, KHDRBS1, KRI1,
LAD1, LARP1, LAS1L, LONP1, LRRC1, LRRC59, LYAR, MED1, MED12, MED13, MED14, MED16, MED17, MED23, MED24, MED27, MED4, MIDEAS, MRPL44, MRPL45, MRPS15, MRPS2, MRPS21, MRPS22, MRPS27,
MRPS31, MRPS5, MRPS9, MTA2, MYBBP1A, MYL6, MYLK2, MYO1C, MYO3B, NAT10, NBPF8, NCBP1, NCOA3, NOP56, NRIP1, NUP205, PABPC1L, PABPC3, PABPC5, PARK7, PBRM1, PELP1, PES1, PIK3R4, PKP3,
PRDX3, PRDX4, PREPL, PRKDC, PRKRA, PROSER2, PRPF31, PRPH, PRRC2C, PSMD1, PTCD3, RACK1, RALY, RBM10, RBM14, RBM25, RBM43, RBM47, RBMXL2, RMDN3, RPF2, RPL13AP3, RPL17, RPL18A, RPL23,
RPL23A, RPL29, RPL32, RPL36, RPL36AL, RPL3L, RPL7, RPL7A, RPLP0, RPS11, RPS13, RPS16, RPS18, RPS24, RPS25, RPS26, RPS27L, RPS3, RPS4X, RPS4Y1, RPS6, RPS7, RPS9, RRBP1, RRP12,
RTCB, SCN1A, SERBP1, SF3A1, SF3B3, SIN3A, SIPA1L2, SLC7A6, SMARCA5, SMARCC2, SMC1A, SMN2, SMTN, SND1, SPRR1B, SRSF2, SRSF5, SSR1, SYNGAP1, TAF15, TCOF1, TEX10, THOC6, TOGARAM1, TRIM24,
VIM, WDR18, WDR62

Gene list: CLCF1
cardiotrophin-like cytokine factor 1. This gene is a member of the glycoprotein (gp)130 cytokine family and encodes cardiotrophin-like cytokine factor 1 (CLCF1). CLCF1 forms a heterodimer complex with cytokine receptor-like factor 1 (CRLF1). This dimer competes with ciliary neurotrophic factor (CNTF) for binding to the ciliary neurotrophic factor receptor (CNTFR) complex, and activates the Jak-STAT signaling cascade. CLCF1 can be actively secreted from cells by forming a complex with soluble type I CRLF1 or soluble CNTFR. CLCF1 is a potent neurotrophic factor, B-cell stimulatory agent and neuroendocrine modulator of pituitary corticotroph function. Defects in CLCF1 cause cold-induced sweating syndrome 2 (CISS2). This syndrome is characterized by a profuse sweating after exposure to cold as well as congenital physical abnormalities of the head and spine. Alternative splicing results in multiple transcript variants encoding distinct isoforms.[provided by RefSeq, Oct 2009] (NCBI Entrez Gene Database, 23529)
Link: http://www.ncbi.nlm.nih.gov/gene/23529
